# Narcolepsy-Cataplexy Syndrome

Organism: Homo sapiens
Source: Enrichr library DisGeNET
Set type: genes associated with a disease
Resource: https://www.disgenet.org

Genes (29):
CHKB, HLA-DQB2, HCRTR2, HLA-DRB1, TAC1, TNFSF4, CPT1B, TRA, HCRT, PENK, HLA-DQB1, MOG, ATXN3, P2RY11, CD59, PPAN, PPAN-P2RY11, CHKB-CPT1B, REM1, GNAO1, SOCS2, COMT, TRH, EIF3G, HCRTR1,
CD200R1, CTSH, ZNF365, UBXN2B
